Regulator: HINFP (histone H4 transcription factor)
Species: Homo sapiens
Database: RegNetwork

Targets (2):
MBD2 TRAF2
